# pqm-1 (Zinc finger transcription factor pqm-1)

Organism: Caenorhabditis elegans
Source: ChIP-Atlas target genes
Method: ChIP-seq peaks within 1 kb of the transcription start site, averaged over public experiments; at most 1,000 genes are listed

Genes ranked by mean peak score (1000):
srz-62, frm-10, C52E2.3, C52E2.2, T24E12.13, lbp-3, frm-5.2, R12C12.9, abhd-3.2, Y80D4G.2, C26H9A.3, fbxc-30, fbxc-29, F57B1.6, rpl-18A, cyc-2.1, Y17G9B.5, T13B5.9, ZK185.3, lem-4, Y55F3BR.11, Y53G8AL.3, F16G10.6, gst-42, D1053.2,
B0507.3, gda-1, Y57G11C.8, vps-2, tiar-2, ckc-1, clec-78, iff-2, F54C9.14, D1054.18, cdc-48.1, C29F3.7, Y75B8A.28, pud-2.2, pud-1.2, pud-1.1, C42D4.13, srlf-7, rpl-35, K08D8.6, T21D12.7, cpr-4, clec-9, lys-8, pud-2.1,
dgat-2, C55C3.8, nhr-68, acl-6, H12C20.7, F08F3.8, K04F10.1, scl-2, acs-7, C03B1.13, C40H1.7, ipla-3, cpr-3, sfxn-1.5, mog-4, tasp-1, rnf-113, K01G5.10, spp-14, T04C12.8, alh-1, Y62E10A.3, srz-32, frm-4, pcp-1,
ipla-7, T12B3.3, scav-6, egl-21, F01D4.5, rpl-15, Y40C5A.4, K11H12.8, K11H12.1, pnk-1, rpl-3, nhr-291, cyp-37B1, kola-4, ftn-2, nipa-1, nhr-121, nhr-8, mrps-24, emc-6, Y39B6A.5, C17F4.7, rfc-4, eef-1A.1, puf-9,
atat-2, Y51F10.7, spk-1, rheb-1, chil-23, Y71G12B.32, Y71G12B.2, B0464.9, cox-5A, spp-8, got-2.2, ugt-20, F58H1.6, nlt-1, ZK892.3, Y105C5A.24, F18H3.4, Y53F4B.39, ZK250.2, mif-4, ipla-6, nhr-58, josd-1, rps-20, ekl-4,
fbp-1, set-16, drr-2, T25E12.14, C52B11.5, xbp-1, gcy-33, cpr-9, gst-22, endu-2, gst-13, ZK1248.17, H41C03.3, ugt-64, clec-150, cbl-1, clc-23, Y19D2B.2, nhr-256, F35D11.4, F10D2.8, ttr-41, rpl-11.2, clec-265, H28G03.2,
aex-4, nuc-1, K09C4.4, Y105C5A.13, Y105C5A.12, cav-2, micu-3, ZK856.5, smd-1, tif-1A, lec-6, spcs-3, K12H4.5, K12H4.3, C51E3.10, fat-4, K08D8.1, pals-13, nduf-2.2, dlc-1, pole-3, C06A1.6, stc-1, F54C9.3, E01G4.3,
B0272.4, ppm-2, Y40C7B.4, R10A10.1, trpl-5, fbxc-19, fbxa-3, prk-2, nspa-9, gsy-1, F40F8.5, ska-3, rps-12, aagr-2, ZK896.5, tag-340, nhl-2, hmit-1.1, W02A2.9, T10B11.5, ltah-1.2, sma-10, oac-14, moc-1, ugt-26,
sym-4, F54E2.1, zip-11, clec-72, F26H9.5, mig-5, clec-85, cct-1, Y54G2A.16, T26H5.8, lgc-25, egas-1, tax-6, adh-1, C42D8.1, myo-2, cdf-2, T21H3.1, scav-5, F28H7.3, pud-3, D1054.5, tba-2, C47B2.2, skn-1,
F31F7.1, Y51A2D.13, egg-5, ctsa-1.2, acs-4, amt-4, tim-1, rps-23, dpm-3, Y75B8A.23, epg-9, trf-2, eri-7, eri-6, Y57A10A.14, Y57A10A.13, fbxb-58, acox-1.2, acox-1.1, vha-12, F46G10.1, srh-166, Y38H6C.24, sem-5, srh-2,
Y54F10AM.8, Y54F10AM.6, F41C3.7, esyt-2, F21D5.3, asns-2, F59B1.8, gtnt-42, rpl-12, lin-54, tba-1, cox-5B, Y56A3A.33, fbxb-72, cest-4, mrp-5, cmtr-1, vps-60, F49E2.5, F41E6.15, drap-1, rpn-3, hsp-110, sma-2, pabp-2,
marc-3, vps-72, C17E4.11, C06B8.7, smf-3, cts-1, bbln-1, srr-6, mcrs-1, irg-4, atp-1, asm-2, xdh-1, nlp-4, etr-1, Y102A11A.2, F59C6.18, malt-1, ceh-38, F13B12.3, ttr-37, F27E5.9, spp-5, aprt-1, ins-12,
F02E9.5, ins-39, spp-3, W09C5.12, rps-15, F36A2.9, vha-1, twk-33, sqv-3, ire-1, fbxa-75, dct-16, Y113G7A.13, bcf-1, rnf-145, arrd-24, toe-2, Y38C1AA.1, K12H4.6, fkh-9, C29F7.2, T28F4.8, dap-1, hmit-1.3, pept-1,
mec-10, chpf-1, T27A8.7, ubql-1, pdi-3, math-41, pgp-1, K08D8.3, wdr-62, wwp-1, icd-2, ZC506.1, sre-47, set-21, rpl-7A, pud-4, srh-282, kel-3, pfd-1, F01G4.6, pqm-1, Y97E10AR.1, elo-9, nhx-2, C07D8.6,
eef-1G, ctf-4, F35C11.4, F35C11.2, ttr-48, sptf-2, ifo-1, acbp-1, Y46G5A.36, C54F6.15, fbxa-24, sec-61.G, aqp-9, F32D8.7, F32D8.13, ttr-45, K10D11.5, psa-3, Y105C5A.1272, Y105C5A.1268, rps-3A, ifet-1, Y59A8B.24, hpo-15, fmo-2,
cgt-3, ZK550.6, F26D10.13, srh-70, ceh-99, Y73C8B.9, Y73C8B.3, mxl-3, F42A10.7, elo-2, ZK1053.2, pgph-3, pgph-2, slrp-1, lec-10, dhc-3, clec-41, ZK673.2, C09B7.2, mpc-1, cysl-3, dhs-3, Y49E10.18, W06F12.3, crh-1,
F36A2.7, zip-2, paqr-1, ceeh-1, C05D12.2, vpat-1, K09C4.1, aakg-5, slc-36.2, ZK285.2, T10C6.15, W07E11.1, K04C2.3, ugt-17, C08B6.2, misc-1, glct-6, clec-86, B0432.10, scd-1, nhr-35, atp-3, F27C1.2, C32H11.4, his-37,
C50F4.6, C48B4.3, smg-8, rab-14, nipi-3, K04B12.2, daf-22, arrd-8, T28B8.1, Y19D10A.8, F56A4.10, acs-13, T15B7.8, haf-9, F42G4.6, epn-1, smp-2, F11D5.1, arp-11, ajm-1, Y41E3.1, cbpl-1, tra-3, dld-1, cbp-3,
best-5, nspg-9, F40F12.9, rps-19, hsr-9, rps-15A, polh-1, mrps-31, F53A3.7, C03A7.13, mtm-3, xbx-9, dhs-21, cgt-2, F55B11.4, semo-1, sri-39, F33H12.7, hsp-1, clec-51, clec-196, cbp-1, gtnt-43, F21A9.1, cpt-2,
asp-1, C08F8.9, far-6, wrm-1, rps-4, ZK228.3, Y43B11AR.3, lron-3, act-5, C18H9.6, C16B8.3, T28C6.8, oatr-1, hrg-11.2, F07C3.9, sptl-3, R12C12.7, cgh-1, C12D12.1, C07H6.9, mfsd-13.2, egl-4, eat-6, C49C3.9, C49C3.21,
wht-1, nhr-80, H10E21.1, gbh-2, ZC328.3, nhr-119, Y54G2A.45, ugt-22, C44C10.11, zip-3, fbxa-83, nhr-50, clc-20, clc-19, ret-1, fbxa-158, faah-3, swt-7, sco-1, lec-9, F53C11.5, C01F1.6, rml-4, rps-28, Y41D4B.4,
bcl-11, F46G10.4, ntl-2.1, uggt-2, F39E9.14, spc-1, cox-19, zyg-11, daf-3, ampd-1, tbb-1, rib-2, ech-1.2, Y57G11C.1130, eef-1A.2, pitr-1, ddo-2, col-63, F25E5.8, rpl-22, ify-1, Y119D3B.21, C06B3.7, C06B3.6, rgs-8.2,
pccb-1, fbxa-35, H05C05.1, swt-1, rhgf-3, C30G12.2, nhr-55, C30F12.2, fbxa-134, eelo-2, F47H4.2, rbc-2, ctl-1, ndua-8, Y54F10AM.15, F17H10.1, F09F7.6, ugt-2, cdk-5, F59B1.6, F59B1.2, F35E12.9, wip-1, larp-1, ets-4,
eef-2, clsp-1, ocr-3, mrp-3, R12E2.8, fbxa-90, efl-1, btb-9, K11H12.5, K11H12.4, K11H12.10, rgs-8.1, cyp-13A8, ZK856.19, Y71A12B.12, C50A2.3, C27A12.4, srv-21, dhs-18, clec-170, Y53C12A.6, Y26D4A.21, F38A1.13, C17H1.2, nhr-193,
crh-2, C35A11.4, ntl-11, T24C12.3, F20D6.5, ndk-1, aqp-1, cert-1, trap-2, ile-2, unc-43, lys-2, ifd-1, R08C7.12, pqn-51, nra-3, nhr-34, drd-1, clec-186, K11D12.14, C06E1.7, nra-2, lin-53, Y23H5B.3, sma-9,
sgca-1, W03D8.2, srz-56, nhr-49, C39B5.10, nfm-1, cey-1, T23B5.3, ugt-62, K02F3.2, srx-125, ugt-50, seip-1, ftn-1, ash-2, nosr-1, saeg-1, T05C3.6, clu-1, prp-40, cytb-5.1, W04B5.5, W04B5.3, Y18D10A.4, ztf-13,
pcp-3, cct-8, cbp-2, ani-3, Y55F3AR.2, Y43F8C.13, C14A11.9, madf-6, Y62E10A.13, C54G6.8, R04B5.5, H20E11.1, F18G5.6, C06E4.6, rpa-2, hsp-90, C47E8.4, C47E8.11, mrps-7, Y57G11C.3, clc-14, pde-6, osta-3, chd-7, cest-13,
tub-2, snr-4, nkat-3, mocs-1, mans-1, cyp-13A1, clc-1, Y71G12A.5, T10B9.14, nsph-1.2, snx-6, pals-24, pals-23, ahsa-1, C01G10.7, B0284.3, cyp-33C7, cyp-33C6, plc-3, nlp-36, hlh-11, fbxa-14, clec-48, cest-10, C08E8.4,
Y6G8.2, Y66D12A.24, str-7, selt-1.1, cth-1, sucl-1, spp-1, rme-1, pho-8, T26A8.4, pdtf-1, prx-6, ncl-1, cest-25, ZK112.4, his-66, his-65, his-58, his-57, his-47, cyp-31A2, mfsd-13.1, imb-1, eel-1, asah-1,
tkt-1, pho-9, sptl-2, eif-3.C, clec-50, srr-4, nhr-99, gpa-1, dpy-23, cdk-7, clec-241, attf-2, clc-13, F09G2.2, C01A2.6, nhr-135, dpyd-1, ubc-25, fbxa-9, aak-2, zip-5, srh-35, gfi-1, M02H5.8, nspb-1,
lec-11, irld-7, lro-1, T08G5.3, cpr-6, Y57G11C.5, rab-18, par-2, mtl-1, kbp-4, elo-1, R193.2, C56E10.3, C15H9.4, srz-97, mekk-3, clec-57, F23F12.13, C02B8.6, asp-2, rga-1, nep-17, lpd-8, hat-1, aars-1,
R10H10.3, M03C11.3, ucr-2.1, praf-3, nmat-1, F27D9.13, F13A7.12, F13A7.11, cox-6B, nduc-2, Y71H2AM.20, elt-2, acs-2, T26H5.4, T26H5.14, F21C10.10, srh-237, plrg-1, dnsn-1, Y71F9B.9, T07D3.9, T07D3.2, T05E12.6, F55H12.3, C24H12.4,
ugt-53, srj-49, pitp-1, hsp-12.3, F38E11.9, C43G2.3, C24B9.3, mbk-2, tatn-1, lgg-2, hrg-5, vha-8, ttr-31, fntb-1, del-5, ZK666.15, F39D8.3, C17H12.2, ugt-46, pho-11, hphd-1, F40F8.11, F20G2.3, B0310.6, pkc-2,
pals-17, nhr-178, bag-1, arrd-3, ZC196.4, Y1A5A.1, W09B6.4, M176.9, F10G8.8, C36E8.6, lipl-5, eif-3.E, B0511.17, usp-14, lin-7, dct-11, ctg-2, Y54G11A.9, Y54G11A.17, elof-1, C18B2.4, eat-16, sti-1, hprt-1, gpap-1,
scpr-1, Y105E8B.6, F22E5.17, C49C3.10, C15B12.1, cyp-25A2, cdr-2, ttr-44, rpl-31, mif-2, fust-1, sac-2, F07H5.13, C50B6.7, cgt-1, catp-7, tmem-107, rps-26, mth-2, C28G1.10, lbp-7, kgb-1, hsp-3, elt-7, T07A9.12,
decr-1.1, C49A9.4, C18G1.9, C15H9.5, miz-1, C33G3.4, ttm-5, pfkb-1.1, mat-1, hpd-1, C39B10.7, scav-1, mdt-4, cblc-1, cas-1, F57C12.2, B0272.3, T16G1.6, svct-1, cdc-6, asp-9, acin-1, Y19D10A.16, T06C12.12, F21D5.7,
F21D5.6, C01B4.6, tag-52, sqrd-1, asp-19, dgk-2, cyp-33C4, F09B12.3, tbc-14, ppm-1.A, daf-14, T02C5.1, B0511.11, str-52, srbc-20, rpl-35A, farl-11, cpz-1, bet-2, F08A7.1, C06A12.19, ets-10, Y62H9A.15, Y62H9A.11, rsp-2,
rsp-1, nrde-2, atad-3, Y43F8B.2, K08F11.1, cyp-33E2, anc-1, usp-4, F42A9.17, F39C12.1, atfs-1, oac-50, C18A11.1, wts-1, dct-6, T20F10.2, R10E11.5, wrk-1, F40E3.3, F32H5.1, F19B2.5, ugt-33, rbd-1, jtr-1, ivns-1,
imp-2, gcst-1, fbl-1, enpl-1, alh-12, aagr-1, Y77E11A.7, T23F6.3, nspg-7.1, F43D2.7, F40B5.2, F17A9.4, C54G10.1, rocf-1, pqn-71, F53B2.8, C50F4.1, C05D11.5, rpl-38, Y56A3A.7, Y111B2A.12, F42G4.5, nhr-132, ctl-2, T24D8.6,
C14C6.5, cyp-34A9, C55B6.1, mai-2, jhdm-1, din-1, C54D10.13, B0546.4, vdac-1, sma-1, shpk-1, hyl-2, epg-7, ZK1290.14, R05G6.5, C14A4.6, asah-2, B0353.1, pgp-9, lmp-1, F14B8.5, nhr-79, hex-3, fbxb-85, tmie-1
